autosomal recessive nonsyndromic deafness 59
Homo sapiens, Rat Genome Database disease ontology annotations

An autosomal recessive nonsyndromic deafness that is characterized by prelingual onset with severe to profound, stable hearing loss and has material basis in mutation in the DFNB59 gene on chromosome 2q31.

Identifier: DOID:0110511
Synonyms: autosomal recessive deafness 59; AUTOSOMAL RECESSIVE NONSYNDROMIC HEARING LOSS 59; DFNB59; PJVK-RELATED DISORDER
Parent terms: is a autosomal recessive nonsyndromic deafness
Evidence codes: EXP inferred from experiment; IAGP association of genotype and phenotype; ISS sequence or structural similarity

Genes annotated directly (1):
- PJVK (pejvakin): EXP from CTD; IAGP from ClinVar; IAGP from OMIM; 8 more
